Disease: intellectual disability, X-linked 61
Species: Homo sapiens
Database: GenCC gene-disease validity submissions
Identifier: MONDO:0010506

Genes (1):
- RLIM (ring finger protein, LIM domain interacting): moderate (x-linked, Ambry Genetics); strong (x-linked, Labcorp Genetics (formerly Invitae)) PMID:25644381 PMID:25735484; strong (x-linked, G2P) PMID:25644381; strong (x-linked, Broad Center for Mendelian Genomics) PMID:25644381 PMID:25735484; 1 more
